GO term: negative regulation of DNA repair
Species: Rattus norvegicus
Database: Gene Ontology annotations
Description: Any process that stops, prevents, or reduces the frequency, rate or extent of DNA repair.
Identifier: GO:0045738
Synonyms: down regulation of DNA repair; down-regulation of DNA repair; downregulation of DNA repair
Parent terms: is a regulation of DNA repair; is a negative regulation of response to stimulus; is a negative regulation of DNA metabolic process
Regulates: negatively regulates DNA repair
Child terms with annotated genes: negative regulation of double-strand break repair (38)
Aspect: biological process
Evidence codes: IEA electronic annotation; ISO sequence orthology

Genes annotated directly (3):
- Cgas (cyclic GMP-AMP synthase): involved in, IEA; ISO
- Rps3 (ribosomal protein S3): involved in, ISO
- Rps3l1 (ribosomal protein S3 like 1): involved in, IEA

Further genes annotated to more specific terms (37):
Abl1, Aunip, C1qbp, Csnk2a1, Cyren, Ercc6, Fancb, Fbh1, Fignl1, Firrm, Helb, Hmga2, Hsf1, Kat5, Klhl15, Kmt5a, Mad2l2, Mir221, Mre11, Nudt16l1, Ogg1, Otub1, Parpbp, Plk1, Polq,
Radx, Recql5, Rif1, Rnf169, Senp3, Shld1, Shld2, Shld3, Smchd1, Tp53bp1, Twist1, Ubqln4
